Organism: Homo sapiens
Source: miEAA, miRTarBase mature

microRNAs (30):
- hsa-miR-122-5p
- hsa-miR-124-3p
- hsa-miR-1281
- hsa-miR-129-5p
- hsa-miR-1304-3p
- hsa-miR-1307-3p
- hsa-miR-143-5p
- hsa-miR-147a
- hsa-miR-218-2-3p
- hsa-miR-223-5p
- hsa-miR-3135b
- hsa-miR-3652
- hsa-miR-423-5p
- hsa-miR-4284
- hsa-miR-4430
- hsa-miR-4485-5p
- hsa-miR-4638-5p
- hsa-miR-4772-3p
- hsa-miR-504-3p
- hsa-miR-5698
- hsa-miR-574-5p
- hsa-miR-584-5p
- hsa-miR-6499-3p
- hsa-miR-6741-3p
- hsa-miR-6778-3p
- hsa-miR-6818-5p
- hsa-miR-6867-5p
- hsa-miR-6890-3p
- hsa-miR-7-5p
- hsa-miR-758-5p

microRNA set: ZNF655
